GO term: adenosine metabolic process
Species: Sus scrofa
Database: Gene Ontology annotations
Description: The chemical reactions and pathways involving adenosine, adenine riboside, a ribonucleoside found widely distributed in cells of every type as the free nucleoside and in combination in nucleic acids and various nucleoside coenzymes.
Identifier: GO:0046085
Synonyms: adenosine metabolism
Parent terms: is a purine ribonucleoside metabolic process
Child terms with annotated genes: adenosine catabolic process (5)
Aspect: biological process
Evidence codes: IBA biological aspect of ancestor; IEA electronic annotation

Genes annotated directly (4):
- ACP3 (acid phosphatase 3): involved in, IEA
- ADA (adenosine deaminase): involved in, IEA
- NT5C1A (5'-nucleotidase, cytosolic IA): involved in, IBA
- NT5C1B (5'-nucleotidase, cytosolic IB): involved in, IBA

Further genes annotated to more specific terms (4):
MAPDA URAD XDH ADA2
